Therapeutic Target Database, successful target

Drugs by highest clinical status
Approved: Sulfamylon (inhibitor); Salicyclic acid (inhibitor)
Phase 3: PARABEN (inhibitor); Curcumin (inhibitor)
Phase 2/3: PHENOL (inhibitor)
Phase 2: Coumate (inhibitor)
Patented: FERULIC ACID (inhibitor)
Investigative: 4-(4'-N-Methylphenyl)diazenylbenzenesulfonamide (inhibitor); 4-Methylamino-benzenesulfonamide (inhibitor); Sodium phenylaminomethanesulfonate (inhibitor); 4-(N-Methyl-hydrazino)-benzenesulfonamide (inhibitor); Sodium N-methylphenylaminomethanesulfonate (inhibitor); 2,2-Dimethyl-N-(4-sulfamoyl-phenyl)-propionamide (inhibitor); 4-((4-hydroxyphenyl)diazenyl)benzenesulfonamide (inhibitor); ACETYLSULFANILAMIDE (inhibitor); 2-amino-2,3-dihydro-1H-indene-5-sulfonamide (inhibitor); 2-acetamido-2,3-dihydro-1H-indene-5-sulfonic acid (inhibitor); 3-(4'-Hydroxyphenyl)diazenylbenzenesulfonamide (inhibitor); 3-((4-hydroxyphenyl)diazenyl)benzenesulfonamide (inhibitor); 3-((4-aminophenyl)diazenyl)benzenesulfonamide (inhibitor); Thioureido sulfonamide (inhibitor); N-(4-Sulfamoyl-phenyl)-isobutyramide (inhibitor); 4-Methoxy-3-pyridinesulfonamide (inhibitor); 4-CYANOPHENOL (inhibitor); 4-Methanesulfonylamino-benzenesulfonamide (inhibitor); 4-(N-Oxide-2-pyridylthio)pyridine-3-sulfonamide (inhibitor); 1-Benzyl-1,4-dihydro-4-oxo-3-pyridinesulfonamide (inhibitor); 4-(4-Cyanophenoxy)-3-pyridinesulfonamide (inhibitor); 7-phenethoxy-2H-chromen-2-one (inhibitor); 1,4-Dihydro-1-methyl-4-oxo-3-pyridinesulfonamide (inhibitor); ETHOXYCOUMARIN (inhibitor); 3-(3-Phenyl-ureido)-benzenesulfonamide (inhibitor); CATECHOL (inhibitor); 4-(4-Fluorophenoxy)-3-pyridinesulfonamide (inhibitor); N-hydroxysulfamide (inhibitor); 4-[2-(3-Phenyl-ureido)-ethyl]-benzenesulfonamide (inhibitor); N-(4-Sulfamoyl-phenyl)-butyramide (inhibitor); N-(4-Sulfamoyl-phenyl)-benzamide (inhibitor); N-(4-cyanophenyl)sulfamide (inhibitor); N-(4-Sulfamoyl-phenyl)-propionamide (inhibitor); N-(pentafluorophenyl)sulfamide (inhibitor); Pentanoic acid (4-sulfamoyl-phenyl)-amide (inhibitor); 2,2,2-Trifluoro-N-(4-sulfamoyl-phenyl)-acetamide (inhibitor); 4-Benzenesulfonylamino-benzenesulfonamide (inhibitor); Prop-2-ynyl 4-sulfamoylbenzoate (inhibitor); 7-(benzyloxy)-2H-chromen-2-one (inhibitor); 4-(Cyanomethylthio)pyridine-3-sulfonamide (inhibitor); N-propynyl amidebenzenesulphonide (inhibitor); 4-(2-Propynylthio)pyridine-3-sulfonamide (inhibitor); RESORCINOL (inhibitor); 4,4'-thiodipyridine-3-sulfonamide (inhibitor); 4-Ethoxy-3-pyridinesulfonamide (inhibitor); 4-(2-Methyl-8-quinolinoxy)-3-pyridinesulfonamide (inhibitor); 4-(Quinolinoxy)-3-pyridinesulfonamide (inhibitor); 8-methoxy-2-oxo-2H-chromene-3-carboxylic acid (inhibitor); 4-Benzythiopyridine-3-sulfonamide (inhibitor); 4-(Allylamino)-3-pyridinesulfonamide (inhibitor); N1-(2-aminoethyl)ethane-1,2-diamine (inhibitor); SACCHARIN (inhibitor); 2-Amino-indan-5-sulfonic acid (inhibitor); 2-hydrazinylbenzenesulfonamide (inhibitor); 4-Methylthiopyridine-3-sulfonamide (inhibitor); 2,3-dihydro-1H-indene-5-sulfonamide (inhibitor); 7-butoxy-2H-chromen-2-one (inhibitor); 7-propoxy-2H-chromen-2-one (inhibitor); 4-(Methylhydrazino)-3-pyridinesulfonamide (inhibitor); 4-(5-Methyl-2-pirazolino)-3-pyridinesulfonamide (inhibitor)
Investigative: 7-methoxy-2-oxo-2H-chromene-4-carboxylic acid (inhibitor); 4-Hydrazino-3-pyridinesulfonamide (inhibitor); 4-(Carbamolymethylthio)pyridine-3-sulfonamide (inhibitor); P-toluenesulfonamide (inhibitor); 6-methoxy-2-oxo-2H-chromene-3-carboxylic acid (inhibitor); 4-(2-Hydroxy-ethyl)-benzenesulfonamide (inhibitor); Ethyl 7-methoxy-2-oxo-2H-chromene-3-carboxylate (inhibitor); 2-oxo-2H-thiochromene-3-carboxylic acid (inhibitor); 2-oxo-2H-chromene-3-carboxylic acid (inhibitor); 3-Amino-benzenesulfonamide (inhibitor); 2-Amino-benzenesulfonamide (inhibitor); N1-(naphthalen-1-yl)ethane-1,2-diamine (inhibitor); 4-(2-AMINOETHYL)BENZENESULFONAMIDE (inhibitor); 4-(hydroxymethyl)benzenesulfonamide (inhibitor); Hexane-1,6-diamine (inhibitor); Carzenide (inhibitor); 6-methyl-2-oxo-2H-chromene-3-carboxylic acid (inhibitor); 6-(hydroxymethyl)-2H-chromen-2-one (inhibitor); 6-Hydroxy-benzothiazole-2-sulfonic acid amide (inhibitor); HERNIARIN (inhibitor); Decane-1,10-diyl disulfamate (inhibitor); 4-Amino-3-iodo-benzenesulfonamide (inhibitor); Pentane-1,5-diamine (inhibitor); COUMARIN (inhibitor); 4-Amino-3-fluoro-benzenesulfonamide (inhibitor); Octyl sulfamate (inhibitor); Decyl sulfamate (inhibitor); P-Coumaric Acid (inhibitor); Octane-1,8-diyl disulfamate (inhibitor); BENZOLAMIDE (inhibitor); 2,4-Disulfamyltrifluoromethylaniline (inhibitor); 6-(aminomethyl)-2H-chromen-2-one (inhibitor); 4-Hydrazino-benzenesulfonamide (inhibitor); 4-Amino-3-bromo-benzenesulfonamide (inhibitor); Syringic Acid (inhibitor); CL-5343 (inhibitor); 4-Amino-3-chloro-benzenesulfonamide (inhibitor); CATECHIN (inhibitor); GALLICACID (inhibitor); ELLAGIC ACID (inhibitor)

Function: Reversible hydration of carbon dioxide.
EC number: EC 4.2.1.1
Class: Alpha-carbonic anhydrase
Synonyms: Tumor antigen HOM-RCC-3.1.3; Carbonic anhydrase 12; Carbonate dehydratase XII
Gene: CA12
Target: Carbonic anhydrase XII (CA-XII)
